Organism: Homo sapiens
Source: ChEA3, GTEx co-expression library
Content: the 300 genes whose expression follows the factor's most closely across GTEx samples

Co-expressed genes (300):
LINC00161, SHROOM1, TRPM8, PCAT4, STARD8, LINC02297, HOXB13, ACVRL1, CPAMD8, SOCS2-AS1, AP1B1P1, SOX13, KLK2, ZNF761, NKX3-1, EGFL7, ELK4, ARAP3, PTPRB, STEAP2, TBX2, TAMALIN, KLK3, TGM4, ADGRF5,
SOCS2, FGD5, ADCY4, CLEC14A, ARHGAP6, EPHB4, HOXD9, VIPR1, SLCO2A1, WNT2, HOXD10, NOTCH4, HSPA12B, KLKP1, KLK4, USHBP1, COX4I2, CYP4F8, TMEM204, CDH5, MLPH, SLC45A3, TEK, NBL1, RAMP2,
KANK3, PRAC2, RBMS2, TBX4, RAMP3, C3orf36, DOCK6, PRAC1, AMD1, EDNRA, HOXA11-AS, RAI2, RASIP1, TIE1, NHERF2, TPM3P9, LDB2, HDAC7, ROBO4, NOSTRIN, INMT, SOX18, ANKRD29, TCF21, FAM162B,
UNC13B, ACP3, SMAD6, EFCC1, FAM111A, NDNF, PLXND1, ECEL1P2, CTDSP1, DSCAM-AS1, PLEKHH2, DMXL1, TMEM100, ANO7, CREB3L4, VWF, ADGRL2, NUMA1, TMEM198B, OR7E47P, ADGRA2, ECSCR, CPA3, RIPOR1, AGER,
EPAS1, HOXA13, CD81, SERPINB11, LINC02171, THSD1, DIO3OS, SHROOM4, OSR2, TMEM44, CPA6, TIMP3, TSPAN4, FCN3, SLC6A4, RIN2, GIMAP8, ID1, BMP5, ZNF613, EVX1, KDR, SFTA1P, PCDH12, EMP2,
PIEZO1, PKN3, CALCRL, SPON2, HYAL2, PODXL, TNS2, IL15RA, LMAN1L, HPGDS, SHE, EVA1C, SLC12A4, TAF1C, SPDEF, HOXD11, CD93, TMEM255B, BCL6B, ACOXL, ENG, EMCN, EBF4, FOXA1, CDC37,
ARHGEF15, TBX2-AS1, AKAP13, CTSH, STING1, ZNF792, WNT3A, AXIN2, PCAT19, APOL3, CAMKMT, EIF4E, RGCC, METTL6, MS4A15, RSPO1, MYO15B, DCHS1, CAVIN2, LINC01926, TPSAB1, AR, TFPI, PML, NKD2,
SLIT2, A2M, VEGFD, VPS54, BPIFA4P, MS4A2, MAP3K6, DIPK2B, IKBKB, MMRN2, NEDD9, HGSNAT, SAMD11, SH2D3C, NEURL1B, TMEM200B, LAMA5, ESAM, RHOJ, AQP1, OLA1, HID1-AS1, SFTA2, ESR1, SELENON,
MIER2, SLC4A1AP, TBC1D8, CPNE4, NPDC1, SLC30A4, HIC1, UBA7, PDGFB, TPSB2, TNFRSF14, PATE1, SEMG1, SEMG2, FAM193B, LIFR, CPLX3, LAMA3, GABRE, RDH11, CLEC1A, TRIOBP, PEAR1, GGTLC1, LINC01169,
MYO1C, EVX1-AS, CFAP69, PAK4, PSTK, GPC3, DNAJC7, PTK7, CYYR1, TBX3, DLL4, LRRC32, NOTCH1, INPPL1, ZNF266, CCDC68, TMEM109, PATE4, ARGLU1, SLC5A4, TAL1, CHRNA2, EFNB1, CCNL2, PTPRM,
PAGE4, ALDH1A2, ARLNC1, MEIS1, FZD10-AS1, LTBP4, GLIS1, NAPSA, HMG20B, ARHGAP31, IRF3, RGL2, CHD3, REM1, FBXO45, PDGFRB, ARV1, EIPR1, ADAM33, ODF2L, GATAD1, CFLAR, TCIM, BMPR2, GPRC5A,
TMPRSS2, SERHL, PLPP1, TMCO4, CD34, ISL1, DDX39B, SFTPD, CLDN5, GIMAP6, SFTPB, ECE1, TBC1D20, LUM, MYCT1, UBE2V2, RHOC, GNG11, TRPC4, SELP, CYP4F30P, HPRT1, C2orf69, MSH2, PDE6D

Transcription factor: GATA2 (GATA binding protein 2)
